SIM1 (SIM bHLH transcription factor 1)
Homo sapiens, ChEA3 tissue library, fibroblast

Content: genes co-expressed with the factor in samples of this tissue

Co-expressed genes (300):
TSHZ1, MKX, MAB21L1, HOXA11, WNT5A, USP53, INPP4B, SYPL2, PTGR3, OSR2, ARRDC4, TNS3, DAAM2, RNF150, GRIK2, FBLN1, SHOX2, SLC38A11, ADAM33, HOXA10, GRIA3, KRT38, LUM, MASP1, GRIA1,
IRAG1, PTPN13, SEPTIN10, RPS4Y1, HOXA13, TCIM, PRSS12, TBX5, ATP2B4, USP9Y, OXTR, THNSL2, ODAD2, PDE8B, FHL1, ABCA5, DRAM1, ALX4, AR, L1CAM, VGLL3, MYLK, TBX4, THBS1, COLEC12,
OLFM4, DDX3Y, C1RL, DDR2, COBLL1, TCF4, TBX3, SEMA3D, SLIT2, MOXD1, SAMD5, ZNF395, CEMIP, CACNA1C, RP11-371A22.1, PLA2R1, EHD3, ADGRD1, PKD2, MBL1P, PBX1, COL15A1, MARCKS, AC240274.1, SLC8A1,
KIRREL3, NIPAL2, SLC16A7, EFHD1, CUL4B, ALDH1A1, C10orf105, PAPSS2, KIF26B, ARHGEF4, DENND2B, ADAMTS1, LIMCH1, TXLNGY, ALPK2, CITED2, SHROOM3, NR2F2, ARHGAP26, SBSPON, FKBP9, XPC, SOWAHC, MME, TNFRSF11B,
SMARCA2, RUNX1, ADGRA2, PSG5, OGT, KLHL29, ZDHHC8BP, SPEG, NFATC4, SH3BP2, CNTNAP1, ISL2, ARMC9, BOC, GABRE, NBEA, AHRR, MEGF6, RDH10, DCLK2, CPZ, DMPK, GATA2, LMOD1, STAC,
LOXL4, ATXN7L2, NXN, KANK2, COL16A1, REV3L, PLPPR4, ANKRD13A, TPTE2P6, C1orf198, NLGN4Y, TSPOAP1, SH3PXD2A, HSPA2, TLE4, AFF3, ZNF516, VSIR, PARD3B, GPR176, CYB5R2, NBPF14, DKK1, DOCK5, TWIST2,
SECTM1, FYCO1, MARCHF6, EHBP1, STAT2, GRAMD2B, ATXN1, FBXL7, LMCD1, DAPK2, CALHM2, ELL2, TMTC2, LIMA1, ATG14, GNAO1, PDE4DIP, MLLT6, ITIH5, LAYN, DENND1A, ECHDC2, ARHGAP29, HACD4, FLT1,
RIPOR2, GAS1, FMN2, MSRB3, COL1A2, NBR1, MR1, XRN1, CD34, SLC16A5, ACSS1, FOXF2, RUNX1T1, VIT, KRT34, ABCC3, AC000081.2, PPFIBP2, EEF1GP1, CTIF, LAMA2, MID1, FBN2, TEAD1, SCN8A,
APPL2, ASS1, ANK1, WASF3, SVEP1, ATOSA, ADCY3, ARNT2, EIF1AY, CH17-472G23.4, CBX7, NBPF3, ATP5PBP5, BMP2K, TRANK1, VDR, THRA, SLC6A6, GAPDHP38, HOXC11, AC018738.2, CCDC188, KLF9, ERBIN, SPHKAP,
RP11-242C24.3, CLIP4, MAML2, FMO4, NFAT5, SEMA5A, OR10AB1P, LRRK2, AKAP6, SULF1, TBC1D3K, CCDC71L, CTC-512J12.7, MAP4K2, AC004231.7, LAMB2, MRC2, FBLIM1, RIC1, ADCY4, CRIM1, FAM20A, ZBTB4, DST, CHD3,
ARHGAP5, UBL4B, LHX9, ZHX3, ZC3H11A, RP11-1212A22.4, SEPTIN11, MOV10L1, TWIST1, SOCS5, CYP2B7P, ALDH1L2, DDX60L, PRKCA, CARD9, SSX2IP, ANKRD29, RAB3B, LRIG3, NBPF11, RNASEL, PRELP, RNF217, DGKB, ENPP2,
CTD-2228K2.2, RP1-21O18.3, INPP5A, THBS2, CSNK1A1, SAMD4A, ULK2, LMO7, SEMA3B, STRA6, ARNT, ZCCHC24, CDC42BPA, MXRA5, ZNF621, IGFBP4, DPYSL2, FRY, SMARCC2, PTEN, RP11-111F16.2, RGS11, NBPF19, PLAGL1, CREBRF
